Organism: Macaca mulatta
Source: Gene Ontology annotations
Aspect: biological process
Evidence codes: IEA electronic annotation

Genes annotated directly: involved in, IEA (5):
EPHA8 LPXN LYN PLAU TESC

Further genes annotated to more specific terms (30):
- ACER2 (alkaline ceramidase 2)
- ADA (adenosine deaminase)
- ADAM9 (ADAM metallopeptidase domain 9)
- CCL21 (C-C motif chemokine ligand 21)
- CCL5 (C-C motif chemokine ligand 5)
- CD3E (CD3 epsilon subunit of T-cell receptor complex)
- CIB1 (calcium and integrin binding 1)
- CXCL13 (C-X-C motif chemokine ligand 13)
- CYP1B1 (cytochrome P450 family 1 subfamily B member 1)
- DPP4 (dipeptidyl peptidase 4)
- EFNA1 (ephrin A1)
- EPHA2 (EPH receptor A2)
- FERMT1 (FERM domain containing kindlin 1)
- FERMT3 (FERM domain containing kindlin 3)
- FOXC2 (forkhead box C2)
- HRG (histidine rich glycoprotein)
- JAM3 (junctional adhesion molecule 3)
- LIF (LIF interleukin 6 family cytokine)
- NCKAP1L (NCK associated protein 1 like)
- PIEZO1 (piezo type mechanosensitive ion channel component 1)
- PODXL (podocalyxin like)
- PTPN11 (protein tyrosine phosphatase non-receptor type 11)
- RAC3 (Rac family small GTPase 3)
- RET (ret proto-oncogene)
- SERPINE1 (serpin family E member 1)
- SKAP1 (src kinase associated phosphoprotein 1)
- SWAP70 (switching B cell complex subunit SWAP70)
- SYK (spleen associated tyrosine kinase)
- TGFB2 (transforming growth factor beta 2)
- WNK1 (WNK lysine deficient protein kinase 1)

GO term: regulation of cell adhesion mediated by integrin
Any process that modulates the frequency, rate, or extent of cell adhesion mediated by integrin.
Identifier: GO:0033628
Synonyms: regulation of cell adhesion mediated by integrin complex
Parent terms: is a regulation of cell adhesion
Regulates: regulates cell adhesion mediated by integrin
Child terms with annotated genes: negative regulation of cell adhesion mediated by integrin (10); positive regulation of cell adhesion mediated by integrin (17); regulation of cell-cell adhesion mediated by integrin (11)
